mt-Nd1
Mus musculus, miEAA, NPInter mature

microRNAs (2):
- mmu-miR-21c
- mmu-miR-21a-3p
